Organism: Homo sapiens
Source: Probes & Drugs

Targets (23):
- AKR1B1 (aldo-keto reductase family 1 member B): biochemical pActivity 5.48
- AKR1B10 (aldo-keto reductase family 1 member B10): biochemical pActivity 4.2
- CA1 (carbonic anhydrase 1): inhibitor; biochemical pActivity 5.97
- CA12 (carbonic anhydrase 12): inhibitor; biochemical pActivity 5.1
- CA13 (carbonic anhydrase 13): biochemical pActivity 5.0
- CA14 (carbonic anhydrase 14): inhibitor; biochemical pActivity 5.17
- CA2 (carbonic anhydrase 2): inhibitor; biochemical pActivity 6.01
- CA3 (carbonic anhydrase 3): biochemical pActivity 5.12
- CA4 (carbonic anhydrase 4): inhibitor; biochemical pActivity 5.02
- CA5A (carbonic anhydrase 5A): biochemical pActivity 5.22
- CA5B (carbonic anhydrase 5B): biochemical pActivity 5.11
- CA6 (carbonic anhydrase 6): inhibitor; biochemical pActivity 5.17
- CA7 (carbonic anhydrase 7): biochemical pActivity 5.28
- CA9 (carbonic anhydrase 9): inhibitor; biochemical pActivity 5.27
- DPP4 (dipeptidyl peptidase 4): biochemical pActivity 4.08
- DYRK1A (dual specificity tyrosine phosphorylation regulated kinase 1A): biochemical pActivity 4.96
- ESR1 (estrogen receptor 1): biochemical pActivity 4.79
- ESR2 (estrogen receptor 2): biochemical pActivity 5.31
- HCAR2 (hydroxycarboxylic acid receptor 2): agonist; cellular pActivity 4.85
- MTCA1: biochemical pActivity 5.52
- MTCA2: biochemical pActivity 5.81
- PKM (pyruvate kinase M1/2): biochemical pActivity 4.65
- TYR (tyrosinase): biochemical pActivity 5.61; cellular pActivity 5.7

Compound: p-Coumaric Acid
